Organism: Mus musculus
Source: miEAA, NPInter mature

microRNAs (2):
- mmu-miR-1961
- mmu-miR-98-5p

microRNA set: Tram2
